Organism: Macaca mulatta
Source: Gene Ontology annotations
Aspect: biological process
Evidence codes: IEA electronic annotation

Genes annotated directly (1):
- EPHA4 (EPH receptor A4): involved in, IEA

GO term: fasciculation of motor neuron axon
The collection of motor neuron axons into a bundle of rods, known as a fascicle.
Identifier: GO:0097156
Parent terms: is a axonal fasciculation
